# Monkeypox virus glutaredoxin

Organism: Homo sapiens
Source: Enrichr library Virus-Host PPI P-HIPSTer 2020
Set type: human proteins that interact, or are predicted to interact, with a virus or viral protein
Resource: http://phipster.org/

Genes (9):
- AHCY (adenosylhomocysteinase)
- GLRX (glutaredoxin)
- GRB2 (growth factor receptor bound protein 2)
- SRC (SRC proto-oncogene, non-receptor tyrosine kinase)
- STAT1 (signal transducer and activator of transcription 1)
- STAT3 (signal transducer and activator of transcription 3)
- SUMO2 (small ubiquitin like modifier 2)
- VARS1 (valyl-tRNA synthetase 1)
- VCP (valosin containing protein)
